Organism: Homo sapiens
Source: ChEA3 tissue library, hematopoietic
Content: genes co-expressed with the factor in samples of this tissue

Co-expressed genes (300):
MLECP1, RP11-151H2.1, AMBN, MYBPC2, RP11-348H3.2, TAS2R64P, CUX2, ETF1P3, ATP5PBP4, HYLS1, BNIP3P41, DAB2, RP11-32A1.2, RP11-134E15.1, NRG2, BTC, GPR180, MTERF3, TPM3P9, RP11-788A1.1, CTD-2320J21.1, TCF4, CTC-295J13.3, CHODL, FHIP2A,
RP11-403I13.9, RCL1, ENAM, TSC22D1, SYS1-DBNDD2, UGCG, ERMARD, MON1B, YY2, RPE, POLG, ST6GAL2, ZEB2, ACTG1P17, UPF3A, RP11-586D5.3, AC068491.3, C16orf86, CASTOR3P, PFKFB2, AC005786.3, OCLM, CCSAP, CTD-2302E22.1, RP11-927P21.5,
PDE4DIPP4, FCRLA, MAP10, RP11-349G13.1, RP11-126D17.1, EIF4A2P1, DPPA5P2, RHOU, CCDC88A, TASOR, PDF, TLR9, RP11-295P9.2, WASHC4, IFT46, BRD7, RP11-478C6.5, RPL23AP23, IKZF5, RP11-508N22.11, CD2AP, RP11-244N20.7, AP000705.8, PTPN9, TIFAB,
CTD-2282P23.1, IL3RA, NR2E3, RP13-104F24.1, FRYL, PCDHGA9, C11orf16, HOXC4, CCDC112, OR13D3P, RP11-272L13.2, SLC35C1, SMYD4, HPD, CH17-258A22.4, RP11-732A19.1, TPM3P6, CDC40, FMO6P, HERC6, ZNF573, CH17-260O16.1, NEK4, MCOLN2, SNRPD2P1,
CHD9, CEP126, SOX5, CTB-1048E9.7, SPIN3, DPPA5P4, CEP120, CEP162, TAS2R10, ZNF589, OR7E21P, EAPP, MRPL3, ARIH2, STK11IP, MBD3L1, EVPLL, DCTD, NAT10, HS6ST3, JKAMP, PTPN2, RP11-119H12.1, CXCR5, RP13-104F24.3,
CTD-2313J17.3, SEL1L3, FMNL3, ARL11, FAM168B, ZNF236, ZNF813, UBR5, TMEM35A, RP11-411B6.6, SEPTIN7P3, POLK, PCDHGA8, PRKRA, RP11-16E23.4, BMERB1, ATRAID, KCNMB2, RP11-264F23.1, PNOC, PGAP4, PHC3, TRIM54, JAM2, ZBTB4,
CSF2RB, ZXDA, KLHL9, RP11-274J15.2, IGKJ1, P4HA3, COX6CP7, ORC3, PAX4, SOCS2, NMRK1, AIRIM, CHMP4C, GAB3, C1orf21, UQCC4, TRMO, ZNF579, RP11-437B10.1, SLC33A1, GLRA2, ARL6IP1P3, HAUS2, RP11-325O24.1, COPB1,
NUMBL, AC074117.13, P3H2, ANP32D, ZNF479, RP11-618N24.1, SLC23A1, OR7E126P, TMEM60, ARHGAP24, MRPL10, NUTM2G, FOXJ2, SCT, RRP1B, H2BC8, RPL6P12, MIOS, RP5-1163L11.2, FABP7, RBM27, ATAD1, RP11-353N4.5, POLR1F, RP13-444K19.1,
RIGI, ARHGAP17, HNRNPA1L2, TGFB3, CTC-512J14.7, RP11-6C10.1, CHRNB1, RP5-878I13.1, DMRTC2, PCBD2, ITM2C, CBX7, MTMR1, RP11-798G7.4, POLR2K, CLUL1, MVK, BEND4, IQGAP1, UNC50, NHLH1, ZMAT5, RPS2P41, YIPF3, MTATP6P29,
SINHCAF, NPM1P51, DLD, OSBPL3, PML, RP11-613H2.2, PWP1, PRKDC, SH3BP5, PPATP1, AP000949.1, RP11-1134I14.2, OFD1P17, DEFB122, L3MBTL2, RP11-173E2.1, AF011889.5, NUDT5, AC078899.4, AC024060.1, ABHD1, RAD17P2, ZBTB11, CLEC9A, TMPRSS12,
LY96, NPIPB1P, ADCY10P1, RP11-995C19.2, AC019084.7, LRRC39, RP11-376N17.4, SCB-64M4.1, SINHCAFP2, SMPD3, GADD45G, NUDT15, RP4-581F12.1, ZNF14, SLC10A1, SRP54, APTX, EEF1A1P4, DDX60L, OR6R2P, SCFD1, TMLHE, RP11-330H6.5, FMN1, CYSLTR1,
SELENOWP1, PCED1B, TAPBP, ATXN7, CCDC191, RP11-820K3.2, MAPK8IP2, SLC28A2, DUSP7, PAOX, CANX, RP11-815J4.6, RIMBP2, RP11-726G1.1, PMFBP1, CKLF-CMTM1, AC016582.2, ADAM12, ARHGAP12, HBP1, ATG101, CXCR3, NDUFS1, RP11-479A21.1, RP11-745A24.2

Transcription factor: TCF12 (transcription factor 12)
